# negative regulation of cell division

Organism: Danio rerio
Source: Gene Ontology annotations
Aspect: biological process
Evidence codes: IMP mutant phenotype

Any process that stops, prevents, or reduces the frequency, rate or extent of cell division.

Genes annotated directly (1):
- tp53 (tumor protein p53): acts upstream of or within, IMP PMID:19954345

Further genes annotated to more specific terms (4):
- aurkb (aurora kinase B)
- chmp4bb (charged multivesicular body protein 4Bb)
- e2f7 (E2F transcription factor 7)
- e2f8 (E2F transcription factor 8)

Identifier: GO:0051782
Synonyms: down regulation of cell division; down-regulation of cell division; downregulation of cell division
Parent terms: is a negative regulation of cellular process; is a regulation of cell division
Regulates: negatively regulates cell division
Child terms with annotated genes: negative regulation of cytokinesis (4)
